Gene list: 2-amino-3-methyl-9H-pyrido(2,3-b)indole
Species: Homo sapiens
Database: Harmonizome dataset CTD Gene-Chemical Interactions
Description: A pyridoindole that has formula C12H11N3. (Chemical Entities of Biological Interest Ontology, CHEBI_82337)
Link: http://ctdbase.org/detail.go?type=chem&acc=C017821
Set type: chemical
Association: gene-chemical associations by manual literature curation
Measurement: association by literature curation

Genes (8):
CYP1A2, SULT1B1, CYP1A1, SULT1A1, NAT2, DDC, SULT1C2, SULT1A2
